# PPME1

Organism: Homo sapiens
Source: Enrichr library BioPlex 2017
Set type: proteins that physically interact with the named protein or belong to its complex
Resource: http://bioplex.hms.harvard.edu/

Genes (10):
PPP2R2D ENSA TGM3 PPP2CA PPP4R2 ACY1 PPP2CB GTF2E2 PPP4R3A PPP2R5D
